Organism: Homo sapiens
Source: DoRothEA, low-confidence levels D and E
Confidence scale: A (highest, curated) to E (lowest, predicted from motifs or co-expression)

Confidence E, positive mode of regulation (222):
ZNF827 CES4A SPAG8 C17orf75 INTU CCDC74B OSGEPL1 ITFG2 GRAMD1C ZC2HC1A IRAK1BP1 GARNL3 RNF207 WDR17 CC2D2A L3MBTL1 OSGEP KCNJ5-AS1 CCDC152 CCDC191 CCDC74A BTN3A1 SP140L COX15 GSTO2
EFCAB6 ZNF717 ZNF462 MTRF1 PIGB FAM218A PROCA1 ZNF90 STKLD1 MKS1 PPIP5K2 NINL HAAO UBA7 C21orf58 CCDC170 ZKSCAN7 CTPS2 BEX4 SSPOP EPHX2 TEX9 MTERF2 TEKT2 PCDHA10
NEIL1 MYO15A PCSK4 TTC34 NIPSNAP1 ITGA2B ZSCAN30 QPRT ZNF662 GABPB2 KIF12 DLEC1 HEXIM2 SMO ZNF311 DNMT3B ARHGAP19 RBM45 FAM47E GALT SULT1A1 MROH7 CCDC159 MNS1 PON3
SLC25A14 CFAP43 NUDT6 DYNLRB2 PLAG1 BPHL PXDC1 SLC34A3 CYP39A1 SCRN2 CECR2 SLC27A1 TCTN1 DZANK1 ZNF418 AKAP3 STPG3 RNF170 ZNF385C ZNF497 ADAMTS13 NEK11 NAALAD2 LRRN2 ZNF599
DNAH6 PLA2G6 TMEM144 CUL7 SRCIN1 HFE PDE6B AGBL2 ZNF404 SLX4IP ZNF736 DMAP1 MST1 FAM90A1 HMGN3 HEMK1 ZNF135 ZKSCAN3 CBR4 GSTA4 CFAP68 NHLRC3 NUMA1 TDRP DUS4L
NDUFAF6 SRGAP3 CXXC4 FAM86B1 ZNF546 SLITRK5 ZMYND12 OMA1 LRRC37A3 GSTM5 RIC3 SLC2A11 ZNF518A SIRT3 RIBC1 IFT80 MYCBPAP ATP6AP1L GSAP SAMD9L SMIM10L2A FER1L5 ZNF846 HERC6 ERMARD
PTGR2 MDH1B TRIM45 METAP1D TK2 C2CD5 SCNN1D HHAT CLHC1 PCYOX1L CFAP70 RECQL5 KCMF1 USP40 PHYKPL EFHC1 GLI4 INHA TRIM17 TCTN2 KMT5C MORN1 IQCC LMF1 RABL2A
DNALI1 C12orf76 LYPLAL1 ZNF76 FAHD2B CCDC14 GHDC LMLN IFFO1 ACP6 APOBEC3G ZMAT1 DMXL2 LRRCC1 LYRM9 ANKRD26 SLC25A45 THBS3 FAM111A ILRUN KHDC1 ZNF839 NPHP1 ARMCX4 SULT1A2
RAD54B ASIC1 PPIL3 KLHL3 GPRASP2 KLHDC1 ZNF780B MAPK10 ACCS AMT CLYBL ANKRD24 TARBP1 AP1G2 VWA3B SPEF2 PJVK HPS4 ANKRD36B WBP2NL ACAD10 NUDT7

Transcription factor: ZNF334 (zinc finger protein 334)
